GO term: regulation of vascular permeability
Species: Bos taurus
Database: Gene Ontology annotations
Description: Any process that modulates the extent to which blood vessels can be pervaded by fluid.
Identifier: GO:0043114
Parent terms: is a vascular process in circulatory system; is a regulation of biological quality; part of blood circulation
Child terms with annotated genes: regulation of vascular permeability involved in acute inflammatory response (1); negative regulation of vascular permeability (6); positive regulation of vascular permeability (8); regulation of transport across blood-brain barrier (1); regulation of blood-brain barrier permeability (3)
Aspect: biological process
Evidence codes: IEA electronic annotation; ISS sequence or structural similarity

Genes annotated directly (1):
- GPR4 (G protein-coupled receptor 4): involved in, ISS; IEA

Genes annotated directly: involved in, IEA (5):
- A0AAF6ZA83
- BCR (BCR activator of RhoGEF and GTPase)
- CDH5 (cadherin 5)
- HRH1 (histamine receptor H1)
- NPR1 (natriuretic peptide receptor 1)

Further genes annotated to more specific terms (12):
DDAH1, BMP6, CTNNBIP1, PDE2A, TJP3, ANGPT1, TGFB1, APOE, PTPRJ, RAMP2, PDE3A, TJP2
